Set: cytosolic large ribosomal subunit (GO:0022625)
Species: Caenorhabditis elegans
Database: WormEnrichr library GO Cellular Component 2018
Set type: genes annotated to a Gene Ontology cellular component

Genes (52):
- gldi-11 (Ribosomal RNA-processing protein 14/surfeit locus protein 6 C-terminal domain-containing protein;SURF6 homolog gldi-11)
- mrpl-1 (39S ribosomal protein L1, mitochondrial)
- rpl-10a (Large ribosomal subunit protein uL1)
- rpl-10L (Large ribosomal subunit protein uL16)
- rpl-11.1 (Large ribosomal subunit protein uL5A)
- rpl-11.2 (Large ribosomal subunit protein uL5B)
- rpl-12 (Large ribosomal subunit protein uL11)
- rpl-13 (Large ribosomal subunit protein eL13)
- rpl-13A (Large ribosomal subunit protein uL13)
- rpl-14 (Large ribosomal subunit protein eL14)
- rpl-15 (Large ribosomal subunit protein eL15)
- rpl-17 (Large ribosomal subunit protein uL22)
- rpl-18 (Large ribosomal subunit protein eL18)
- rpl-18A (Large ribosomal subunit protein eL20)
- rpl-19 (Large ribosomal subunit protein eL19)
- rpl-21 (Large ribosomal subunit protein eL21)
- rpl-22 (Large ribosomal subunit protein eL22)
- rpl-23 (Large ribosomal subunit protein uL14)
- rpl-23A.1 (Large ribosomal subunit protein uL23A)
- rpl-23A.2 (Large ribosomal subunit protein uL23B)
- rpl-24 (Large ribosomal subunit protein eL24)
- rpl-26 (Large ribosomal subunit protein uL24)
- rpl-27 (Large ribosomal subunit protein eL27)
- rpl-27A (Large ribosomal subunit protein uL15)
- rpl-28 (Large ribosomal subunit protein eL28)
- rpl-29 (60S ribosomal protein L29)
- rpl-3 (Large ribosomal subunit protein uL3)
- rpl-30 (Large ribosomal subunit protein eL30)
- rpl-31 (Large ribosomal subunit protein eL31)
- rpl-32 (60S ribosomal protein L32)
- rpl-34 (Large ribosomal subunit protein eL34)
- rpl-35 (Large ribosomal subunit protein uL29)
- rpl-35A (Large ribosomal subunit protein eL33)
- rpl-36 (Large ribosomal subunit protein eL36)
- rpl-36A (Large ribosomal subunit protein eL42)
- rpl-37.1 (Ribosomal protein L37)
- rpl-37.2 (Large ribosomal subunit protein eL37)
- rpl-38 (Large ribosomal subunit protein eL38)
- rpl-39 (Large ribosomal subunit protein eL39)
- rpl-4 (Large ribosomal subunit protein uL4)
- rpl-5 (Large ribosomal subunit protein uL18)
- rpl-6 (Large ribosomal subunit protein eL6)
- rpl-7 (Large ribosomal subunit protein uL30)
- rpl-7A (Large ribosomal subunit protein eL8)
- rpl-8 (Large ribosomal subunit protein uL2)
- rpl-9 (Large ribosomal subunit protein uL6)
- rplp-0 (Large ribosomal subunit protein uL10)
- rplp-1 (Large ribosomal subunit protein P1)
- rsl-24D1 (putative ribosome biogenesis protein RLP24)
- snu-13 (Small nuclear ribonucleoprotein associated homolog 13)
- Y48A6B.3 (Putative H/ACA ribonucleoprotein complex subunit 2-like protein)
- znf-622 (C2H2-type domain-containing protein)
